Organism: Homo sapiens
Source: Probes & Drugs

Targets (8):
- SLC12A1 (solute carrier family 12 member 1): inhibitor; drug target
- TBXA2R (thromboxane A2 receptor): biochemical pActivity 4.68
- HSF1 (heat shock transcription factor 1): cellular pActivity 4.49
- HIF1A (hypoxia inducible factor 1 subunit alpha): biochemical pActivity 5.4
- CYP3A4 (cytochrome P450 family 3 subfamily A member 4): biochemical pActivity 6.0
- CYP2C9 (cytochrome P450 family 2 subfamily C member 9): biochemical pActivity 4.9
- KDM4E (lysine demethylase 4E): biochemical pActivity 4.5
- SLC12A2 (solute carrier family 12 member 2): inhibitor

Compound: Torasemide
